Organism: Homo sapiens
Source: Human Phenotype Ontology gene annotations

Genes with this phenotype in their diseases (3):
- AKT2 (AKT serine/threonine kinase 2): AKT2-related familial partial lipodystrophy (ORPHA:79085, very frequent)
- LIPE (lipase E, hormone sensitive type): LIPE-related familial partial lipodystrophy (ORPHA:435660, very frequent)
- LMNA (lamin A/C): Autosomal semi-dominant severe lipodystrophic laminopathy (ORPHA:280365, frequent); familial partial lipodystrophy, Dunnigan type (OMIM:151660)

Phenotype: Increased intraabdominal fat
An abnormal increase in the amount of intraabdominal fat tissue.
Identifier: HP:0008993
Parent terms: is a Increased adipose tissue
